Transcription factor: ZNF705A (zinc finger protein 705A)
Species: Homo sapiens
Database: ChEA3, Enrichr query co-occurrence library
Content: the 300 genes that most often appear with the factor in gene lists submitted for enrichment analysis

Co-occurring genes (294):
CXCL10, DLEC1, EGR1, IL1B, TINAGL1, LYZ, CXXC1, ADGRE1, CLEC6A, MRC1, CCL5, C3, CD14, TLR2, CCL2, GDF15, FOS, PLD4, LY86, C1QC, HOOK2, AURKB, CCL4, FCER1G, C1QB,
VWF, PCDHB16, CD74, C3AR1, ICAM1, LCN2, CLEC4E, CTSC, CLEC4A, CCL3L3, S100A8, C1QA, CCND1, SLC15A3, MS4A6A, TIMP1, CXCR4, SLPI, CTSS, TMEM176B, ATF3, IL1A, APOBEC1, CLEC7A, RSAD2,
FYB1, LOX, LAPTM5, CLEC4D, CCND2, IFITM3, IFIT3, PTP4A3, AXL, CORO1A, NFKBIZ, EBI3, CDKN1A, LBP, GBP2, ALOX5AP, HMOX1, CFB, CCR5, IGF1, EGR2, TGFBI, IFIT2, LGALS3BP, F13A1,
CD86, SMIM29, CH25H, PLPPR3, GPNMB, ZEB2, CXCL13, SAMD9L, CES1, MYO1F, TNXB, FCGR1A, JUNB, VCAM1, CXCL2, CLEC12A, MRPS12, LPL, TLR7, SEPSECS, F3, CCL13, RAC2, FMO4, CP,
PF4, HOOK3, HPGD, COL1A1, SLC22A5, CD36, CHEK2, EMP1, MMP14, LGALS13, SLC2A3, ARHGDIB, PHLDA1, CD68, ABCB1, CCN2, SLC7A11, CPA4, LPAR1, GBP4, HCAR2, CD163, BHLHE40, ITGAM, MMP12,
DUSP12, AIF1, POLR2D, P2RY6, CX3CR1, PTGS2, SLAMF9, VIM, LGMN, MYC, FPR2, HHEX, RGS18, NCOA3, ANXA3, CADPS2, CD9, CLEC10A, TOX4, HCLS1, CLEC4C, CYP21A2, LMO2, VSIG2, NEURL1,
CD274, FCGR2A, PDPK1, GADD45B, RGS1, HECA, S100A9, CXCL3, INMT, PLK1, DPYSL2, CD83, IER3, MPEG1, SERPINB8, OLFML3, TRAF3, CD69, FOLR2, IL10RA, SGK1, ID2, RAB31, LPXN, RIN2,
IDH1, NOL6, AKR1B10, USP18, LILRB4, CXCL16, EVI2A, SLC7A8, PROS1, CIITA, MS4A4A, IFI16, FANCA, SOCS3, PXDN, OAS2, NRP1, GPX3, FADS1, PSMB9, C2, UNC93B1, FN1, SELL, EPHX1,
SERPING1, PDPN, PLIN2, SBDS, ANPEP, IGSF6, MKI67, ADAM8, CYBB, LUM, IRAK3, PLEK, ABCC3, EDNRB, BCL2A1, ARHGAP42, OAS1, SPIC, SELPLG, DDR2, PRKCSH, TXNIP, MGP, ZFP36, LYVE1,
IRF7, KLF2, ZFP36L1, IRF4, CD180, NR4A1, SVEP1, FBLIM1, F10, TSC22D3, CFD, GPR65, LGALS3, NCKAP1L, PAEP, CTDSP2, TYROBP, SIGLEC1, ID1, CCN1, TMEM176A, KLF6, DAB2, PSMA7, GSTM1,
MGST1, MMP13, MRPS7, LHFPL2, PLK2, BTF3P11, LY6E, ANGPTL4, CYP4F2, CSF1R, PRKCB, SELENOP, SLC40A1, SLC11A1, ADAMTS4, MOCOS, TNC, FBF1, NOX4, MMP25, IL2RG, DRAM1, GLRX, PLAU, PSMB8,
CYTH4, NCF4, SIRPA, CD93, CD53, ERRFI1, PDK4, PTPN6, TNFAIP3, CALHM6, TNFAIP2, CYP1B1, VLDLR, CD44, IL33R, COLEC11, UXT, EMP3, LSP1
